Organism: Homo sapiens
Source: Alliance of Genome Resources disease annotations
Evidence codes: IAGP association of genotype and phenotype; IEA electronic annotation

Associated genes (1):
- BCS1L (BCS1 ubiquinol-cytochrome c reductase complex chaperone): implicated, IAGP | implicated via orthology, IEA based on BCS1 (Sce), Bcs1l (Mmu)

Disease: GRACILE syndrome
A mitochondrial disorder characterized by fetal growth restriction, aminoaciduria, cholestasis, iron overload, lactocidosis, and early death that has material basis in homozygous or compound heterozygous mutation in the BCS1L gene on chromosome 2q35.
Identifier: DOID:0111455
Synonyms: Fellman disease; Fellman syndrome; Finnish lactic acidosis with hepatic hemosiderosis; Finnish Lethal Neonatal Metabolic Syndrome; FLNMS; growth delay-aminoaciduria-cholestasis-iron overload-lactic acidosis-early death syndrome
Parent terms: is a autosomal recessive disease; is a hemosiderosis; is a cholestasis; is a syndrome; is a lactic acidosis; is a mitochondrial metabolism disease; is a Renal Aminoacidurias; is a Fetal Growth Retardation
